Organism: Caenorhabditis elegans
Source: WormBase anatomy annotations

Genes expressed here (33):
- neg-1 (Negative Effect on Gut development): WBPaper00046960
- era-1 (Embryonic mRna (mRNA) Anterior): WBPaper00046598
- tres-1 (Treslin STD domain-containing protein): WBPaper00060777
- inx-3 (Innexin-3): WBPaper00005835
- klp-16 (Kinesin motor domain-containing protein): WBPaper00003965
- unc-59 (Septin): WBPaper00058988
- cdc-25.3 (M-phase inducer phosphatase cdc-25.3): WBPaper00064221
- par-2 (RING-type domain-containing protein): WBPaper00005115
- pes-10 (Patterned expression site protein 10): WBPaper00002526
- apx-1 (Anterior pharynx in excess protein 1;Delta-like protein;EGF-like domain-containing protein): WBPaper00002479
- oma-1 (CCCH-type zinc finger protein oma-1): WBPaper00005930
- skn-1 (BZIP domain-containing protein;Protein skinhead-1): WBPaper00001785
- par-6 (Partitioning defective protein 6): WBPaper00005115; WBPaper00003385
- wrm-1 (Armadillo repeat-containing protein wrm-1): WBPaper00026736
- hcp-3 (Histone H3-like centromeric protein hcp-3): uncertain, WBPaper00005281
- plp-1 (Transcriptional activator plp-1): WBPaper00032400
- gld-1 (Female germline-specific tumor suppressor gld-1): WBPaper00002610
- mex-3 (Growth-regulating factor;K Homology domain-containing protein): WBPaper00002572; WBPaper00002922
- scc-1 (Sister chromatid cohesion protein 1): WBPaper00005937
- pal-1 (Homeobox protein pal-1): WBPaper00002573
- ooc-5 (Torsin-like protein): WBPaper00005005
- par-3 (PDZ domain-containing protein;Partitioning defective protein 3): WBPaper00005115
- mes-3 (Polycomb protein mes-3): WBPaper00005019
- mrg-1 (Mortality factor related protein 1): WBPaper00028985
- gpa-16 (Guanine nucleotide-binding protein alpha-16 subunit): WBPaper00005822; WBPaper00026807
- sun-1 (Sun domain-containing protein 1): WBPaper00006526
- ten-1 (EGF-like domain-containing protein;Teneurin-1;Tox-GHH domain-containing protein): WBPaper00025239
- sld-2 (Ribosome biogenesis protein NOP53): WBPaper00060777
- nhr-2 (Nuclear hormone receptor family member nhr-2): WBPaper00002779
- mex-6 (Zinc finger protein mex-6): WBPaper00028569
- ftt-2 (14-3-3 domain-containing protein;14-3-3-like protein 2): WBPaper00002793
- glp-1 (glp-1/Notch intracellular domain): WBPaper00001941
- spn-4 (RRM domain-containing protein): WBPaper00005822

Structure: ABp
embryonic cell
Identifier: WBbt:0005994
Parent terms: is a embryonic cell
